Organism: Homo sapiens
Source: Probes & Drugs

Targets (4):
- AR (androgen receptor): biochemical pActivity 6.49
- NR3C1 (nuclear receptor subfamily 3 group C member 1): biochemical pActivity 6.9
- NR3C2 (nuclear receptor subfamily 3 group C member 2): biochemical pActivity 6.36
- PGR (progesterone receptor): cellular pActivity 8.78

Compound: CHEMBL522432
